# MP:0003675 kidney cysts

Organism: Mus musculus
Source: Enrichr library MGI Mammalian Phenotype 2017
Set type: genes associated with a phenotype

Genes (72):
Tbx6, Arhgdia, Bmp7, Wdpcp, Prickle1, Pdgfrb, Wnt9b, Arl3, Uox, Flcn, Ift88, THUMPD3-AS1, Crb3, Dact1, Tns1, Sall1, Gldc, Dnah11, Dchs1, Robo2, Lrp2, Xylt2, Bbs4, Tmem218, Lama5,
Mks1, Fras1, Pigv, Bcl2, Tmem67, Ndst1, Fat4, Cdkn2c, Wt1, Bicc1, Lzts2, Nphp3, Gpc3, Nfia, Ptgs2, Hoxa13, Pkhd1, Lamc1, Zbtb14, TP63, Sdccag8, Pdcd4, Grip1, Ift140, Pkd2,
Invs, Ret, Spry1, Nek1, Ovol1, Wwtr1, Pax2, Tsc2, Dnah5, Bmp4, Ptk7, Ptgis, Tsc1, Nek8, Bbs2, Cntrl, Tfap2b, Pcnt, Lgr4, Itga3, Cys1, Ephb4
